oleate biosynthesis
Homo sapiens, Biocyc, Enrichment Map gene sets

Identifier: PWY-5996

Genes (6):
- ACOT1 (acyl-CoA thioesterase 1)
- ACOT2 (acyl-CoA thioesterase 2)
- ACOT4 (acyl-CoA thioesterase 4)
- FADS6 (fatty acid desaturase 6)
- SCD (stearoyl-CoA desaturase)
- SCD5 (stearoyl-CoA desaturase 5)
